ZNF266 (zinc finger protein 266)
Homo sapiens, ChEA3 tissue library, other lower GI

Content: genes co-expressed with the factor in samples of this tissue

Co-expressed genes (300):
AHSA2P, SRSF5, EWSR1, PARP6, DDX5, GOLGA8A, MSL1, DDX42, CDC16, ZNF514, MAT2A, ZNF436, TARBP1, RBM6, SNX1, POGZ, ACAD11, FAM111A, ZNF740, HERC2P2, SF3B1, RBL2, PHF10, SRSF6, PCF11,
OGT, ELP1, RBM5, NPEPPS, CEP95, NPIPA1, ABCC5, CREBZF, NEK9, HARS2, GOLGA8N, CUL4A, INTS3, WDR11, HNRNPH2, HERC2P9, ZNF83, STX16, ZDHHC6, DMTF1, ZC3H7A, NSUN2, ZNF700, MTUS1, DDX17,
ERLIN1, SUN1, CNOT8, GPCPD1, HP1BP3, KLHL12, FAN1, PAN2, TBC1D4, DHX15, PHC1, RSRP1, UBP1, UBR7, TSC22D1, ACIN1, ZNF655, GABBR1, FUS, SACM1L, PPP2CB, WDR48, PAFAH1B1, MCCC2, LUC7L2,
CCNL2, ZC3H11A, SEPTIN2, PPP4R3A, HBP1, ZFAND5, ORMDL1, ZNF664, ZNF224, WASH5P, ZMYND11, MARCHF6, TIAL1, OGA, MKRN1, RHOU, PDCD6IP, PUM2, HNRNPK, KDM3A, FBXW2, KHDC4, DCAF8, WAC, SRSF7,
AGO4, SRSF2, ARHGEF6, INTS6L, C2CD5, CYB5D1, GPRASP1, UBA3, SPIN1, DDX47, EIF5, RBM33, SLC71A2, FNBP4, HNRNPA1, ENTPD4, TMEM181, ANKRD10, WDR27, ZFP62, GOLGA6L5P, NCBP3, RAB14, PDIA3, PPM1B,
ZBTB1, ATP2C1, PRPF39, SLC35E2B, OSBPL9, ZSCAN29, NUP160, PAN3, TUB, PDE8A, UVSSA, TRAF5, WTAP, CLK4, FMNL2, PIGG, AP1G1, WSB1, GRSF1, CDC42SE1, PHKB, GTF2IP4, ADNP, GOLGA6L9, THOC1,
KCTD3, OXSR1, PRPF3, KBTBD2, MFN1, ELF1, SP1, JAK1, GTF2I, YTHDC2, TIA1, COG3, GPBP1L1, MTERF2, COPB1, DDX3X, LUC7L, POLR2B, PCMTD2, DDHD2, PPP2CA, FAM156A, FOXJ3, ZNF75D, NKTR,
WDR19, UHRF2, SRSF1, CLK1, RCOR3, SH3YL1, PAIP1, NFYA, DYNC1LI2, ZNF558, PAXBP1, SAP30L, RGPD6, CD46, SRP9, TAF15, SUPT7L, IVNS1ABP, NR2C2, HMGN1, EIF4A2, PPP1R21, RAD21, KHNYN, KLHDC2,
ZNF146, CH17-258A22.4, HTATSF1, ZNF251, CTSO, NEMP1, CPOX, DYRK1A, WWP1, CSTF2T, PTCD3, UBE2CP2, LONRF1, ZNF160, TASOR, AC138969.4, SRRM2, EIF3E, NUP50, RABGGTB, PCMTD1, MBTD1, SLC35B3, SMAD4, HMGN4,
SMYD2, IARS2, CUL3, VPS36, CTNND1, GPBP1, ADH5, ACAD8, HNRNPD, SRSF3, RCOR1, ZNF33A, RBBP7, IPO8, TENT2, TMEM131, PPP3CB, PITPNB, MCMBP, VPS54, LDLRAD4, FAM20B, MARCHF7, MSANTD2, CDK13,
GSPT1, UBQLN1, MIOS, BTBD1, ANAPC5, ZNF211, MOAP1, XPO1, BICRAL, COPB2, SFPQ, STK36, GFM2, ATXN1L, SCML1, SPAG9, ZNF207, CPSF6, RCBTB1, MED23, NRDC, ADPGK, SOS1, RASA1, CCDC50,
UBA5, PABIR2, SP3, PPP6R3, ZNF248, ZNF182, FUBP1, SLC71A1, KIAA0232, LANCL1, KLHL2, HEATR5B, MMUT, CMTR2, MYSM1, NT5C2, MARF1, ATOSA, WDR26, ETF1, TOP2B, PLA2G4A, NCKAP1, TTC17, OSBPL3
